# Hantavirus hemorrhagic fever with renal syndrome

Organism: Homo sapiens
Source: Rat Genome Database disease ontology annotations
Evidence codes: IAGP association of genotype and phenotype; IEP expression pattern

A viral infectious disease that is a hemorrhagic fever, located in kidney, has material basis in Orthohantavirus dobravaense, Orthohantavirus hantanense, Orthohantavirus puumalaense, or Orthohantavirus seoulense, which are carried and transmitted by rodents. The infection has symptom headache, has symptom fever, has symptom muscle pains, has symptom facial flush, has symptom petechiae, has symptom proteinuria, and has symptom renal failure.

Genes annotated directly (10):
- ALB (albumin): severity, IEP PMID:14555823
- IL33R (interleukin 33 receptor): severity, IEP PMID:25658420
- CD163 (CD163 molecule): exacerbates, IEP PMID:25392926; IEP PMID:25789628; IEP PMID:29857122
- IL2RA (interleukin 2 receptor subunit alpha): IEP PMID:21436245
- APOC3 (apolipoprotein C3): disease progression, IEP PMID:20797315
- HLA-DRB1 (major histocompatibility complex, class II, DR beta 1): susceptibility, IAGP PMID:25169964
- ITGB3 (integrin subunit beta 3): severity, IEP PMID:18419255
- HLA-DRB5 (major histocompatibility complex, class II, DR beta 5): susceptibility, IAGP PMID:25169964
- IFNG (interferon gamma): severity, IEP PMID:22613426
- IL33 (interleukin 33): severity, IEP PMID:25658420

Further genes annotated to more specific terms (1):
FOXP3

Identifier: DOID:11266
Synonyms: epidemic hemorrhagic fever; hemorrhagic fever renal syndrome; hemorrhagic fever with renal syndrome; hemorrhagic nephroso nephritis; hemorrhagic nephrosonephritis; HFRS
Parent terms: is a syndrome; is a kidney disease; is a Viral Hemorrhagic Fevers; is a Hantavirus Infections
Child terms with annotated genes: Korean hemorrhagic fever (2)
